Organism: Homo sapiens
Source: miEAA, GO Annotations indirect mature

microRNAs (77):
hsa-miR-6871-5p hsa-miR-6893-5p hsa-miR-548aj-5p hsa-miR-7854-3p hsa-miR-6843-3p hsa-miR-6851-5p hsa-miR-3691-5p hsa-miR-6879-5p hsa-miR-6790-3p hsa-miR-6821-3p hsa-miR-3150b-3p hsa-miR-3689c hsa-miR-3934-5p hsa-miR-3689b-3p hsa-miR-6779-5p hsa-miR-4433b-3p hsa-miR-150-5p hsa-miR-548x-5p hsa-miR-764 hsa-miR-6780a-5p hsa-miR-7106-5p hsa-miR-4722-5p hsa-miR-149-3p hsa-miR-6858-5p hsa-miR-6849-5p
hsa-miR-3689d hsa-miR-4763-3p hsa-miR-4698 hsa-miR-548aw hsa-miR-3681-5p hsa-miR-4728-5p hsa-miR-6785-5p hsa-miR-7113-5p hsa-miR-532-3p hsa-miR-125a-3p hsa-miR-1207-5p hsa-miR-30b-3p hsa-miR-3714 hsa-miR-940 hsa-miR-6808-5p hsa-miR-7150 hsa-miR-4689 hsa-miR-1273h-5p hsa-miR-548f-5p hsa-miR-640 hsa-miR-4784 hsa-miR-378a-5p hsa-miR-6886-5p hsa-miR-6799-5p hsa-miR-6848-3p
hsa-miR-4685-5p hsa-miR-5196-5p hsa-miR-19b-3p hsa-miR-335-5p hsa-miR-4710 hsa-miR-1468-3p hsa-miR-4713-5p hsa-miR-6837-5p hsa-miR-23b-5p hsa-miR-2116-3p hsa-miR-3689a-3p hsa-miR-6134 hsa-miR-1228-3p hsa-miR-6865-5p hsa-miR-4764-5p hsa-miR-6883-5p hsa-miR-548g-5p hsa-miR-9500 hsa-miR-23a-5p hsa-miR-6747-3p hsa-miR-765 hsa-miR-6815-5p hsa-miR-4747-5p hsa-miR-873-5p hsa-miR-19a-3p
hsa-miR-4632-3p hsa-miR-4736

microRNA set: renal inner medulla development (GO:0072053)
